Organism: Sus scrofa
Source: Gene Ontology annotations
Aspect: molecular function
Evidence codes: IEA electronic annotation

Genes annotated directly (1):
- DHX9: enables, IEA

GO term: 3'-5' DNA/RNA helicase activity
Unwinding of a DNA/RNA duplex in the 3' to 5' direction, driven by ATP hydrolysis.
Identifier: GO:0033679
Synonyms: 3' to 5' DNA/RNA helicase activity; ATP-dependent 3' to 5' DNA/RNA helicase activity; ATP-dependent 3'-5' DNA/RNA helicase activity
Parent terms: is a DNA/RNA helicase activity
